Phenotype: increased KLRG1+ CD8-positive alpha-beta T cell number
Species: Mus musculus
Database: Mouse Genome Informatics, Mammalian Phenotype annotations of single-gene genotypes
Description: increase in the number of CD8+ alpha beta T cells that express KLRG1, a marker of effector and memory T cells
Identifier: MP:0013154
Synonyms: increased KLRG1+ CD8+ alpha-beta T cell number
Parent terms: is a increased CD8-positive, alpha-beta T cell number; is a abnormal KLRG1+ CD8-positive alpha-beta T cell number

Genes whose perturbation gives this phenotype (4):
- Bach2 (BTB and CNC homology, basic leucine zipper transcription factor 2): Bach2<tm1a(EUCOMM)Wtsi>/Bach2<tm1a(EUCOMM)Wtsi>
- Cog6 (component of oligomeric golgi complex 6): Cog6<tm1a(EUCOMM)Wtsi>/Cog6<tm1a(EUCOMM)Wtsi>
- Cxcr2 (C-X-C motif chemokine receptor 2): Cxcr2<tm1a(EUCOMM)Wtsi>/Cxcr2<tm1a(EUCOMM)Wtsi>
- Sik3 (SIK family kinase 3): Sik3<tm1a(EUCOMM)Hmgu>/Sik3<tm1a(EUCOMM)Hmgu>
